Organism: Mus musculus
Source: miEAA, GO Annotations indirect mature

microRNAs (16):
- mmu-miR-758-3p
- mmu-miR-146b-5p
- mmu-miR-146a-5p
- mmu-miR-135a-5p
- mmu-miR-149-5p
- mmu-miR-148a-3p
- mmu-miR-124-3p
- mmu-miR-148b-3p
- mmu-miR-3065-5p
- mmu-miR-136-5p
- mmu-miR-15a-5p
- mmu-miR-541-5p
- mmu-miR-340-5p
- mmu-miR-152-3p
- mmu-let-7b-5p
- mmu-miR-181a-5p

microRNA set: angiotensin-activated signaling pathway (GO:0038166)
